Organism: Schizosaccharomyces pombe
Source: PomBase single-locus phenotype annotations

Genes whose perturbation gives this phenotype (12):
- cut14 (condensin complex SMC subunit Smc2): cut14- (unknown, Not assayed or wild type, microscopy) PMID:15161942
- cut8 (nuclear proteasome tethering factor Cut8): cut8- (unknown, Not assayed or wild type, microscopy) PMID:15161942
- rad4 (BRCT domain protein Rad4): cut5- (unknown, Not assayed or wild type, microscopy) PMID:15161942
- cut7 (kinesin-5 family plus-end directed microtubule motor, bimC subfamily Cut7): cut7- (unknown, Not assayed or wild type, microscopy) PMID:15161942
- top2 (DNA topoisomerase II): ptr11-1 (amino_acid_mutation, Not assayed or wild type, microscopy) PMID:15161942; ptr11-3 (amino_acid_mutation, Not assayed or wild type, microscopy) PMID:15161942; ptr11-2 (amino_acid_mutation, Not assayed or wild type, microscopy) PMID:15161942
- cut6 (acetyl-CoA/biotin carboxylase): cut6- (unknown, Not assayed or wild type, microscopy) PMID:15161942
- cut2 (securin cut2): cut2- (unknown, Not assayed or wild type, microscopy) PMID:15161942
- cut9 (anaphase-promoting complex TPR lobe subcomplex subunit Cut9/Apc6): cut9- (unknown, Not assayed or wild type, microscopy) PMID:15161942
- cut4 (anaphase-promoting complex platform subcomplex scaffold subunit Apc1): cut4- (unknown, Not assayed or wild type, microscopy) PMID:15161942
- cut1 (separase): ptr4-1 (nucleotide_mutation, Not assayed or wild type, microscopy) PMID:14511667; cut1- (unknown, Not assayed or wild type, microscopy) PMID:15161942
- cut15 (karyopherin alpha Cut15): cut15- (unknown, Not assayed or wild type, microscopy) PMID:15161942
- cut3 (condensin complex SMC subunit Smc4): cut3- (unknown, Not assayed or wild type, microscopy) PMID:15161942

Phenotype: cut cell with decreased poly(A)+ mRNA export from nucleus
A cell phenotype observed in the vegetative growth phase of the life cycle in which a cell undergoes septation despite abnormal chromosome segregation, and in which the export of polyadenylated mRNA from the nucleus is decreased. The daughter cells produced by septation are both inviable. Export of all polyadenylated mRNAs or a specific mRNA may be affected.
Identifier: FYPO:0004418
Synonyms: cut cell with decreased poly(A)+ mRNA export from nucleus during vegetative growth; cut cell with reduced poly(A)+ mRNA export from nucleus; cut with decreased poly(A)+ mRNA export from nucleus; decreased poly(A) mRNA export in cut; septation following abnormal mitotic chromosome segregation with decreased poly(A)+ mRNA export from nucleus
Parent terms: is a abnormal vegetative cell phenotype
